GO term: Mad-Max complex
Species: Macaca mulatta
Database: Gene Ontology annotations
Description: A transcriptional repressor complex that consists of a heterodimer of the bHLH-ZIP proteins Mad and Max.
Identifier: GO:0070443
Parent terms: is a RNA polymerase II transcription repressor complex
Aspect: cellular component
Evidence codes: IEA electronic annotation

Genes annotated directly: part of, IEA (4):
MAX, MNT, MXI1, MXD1
